Organism: Mus musculus
Source: DIANA-TarBase v9

Targets supported by HITS-CLIP (1):
Ranbp2

microRNA: mmu-miR-7060-3p
